TEDC2 (Homo sapiens): relations recorded in curated interaction databases

TEDC2 interacts with APEX1 (BioGRID) [PMID 28986522]; BBS2 (BioGRID) [PMID 33961781]; FEM1A (BioGRID) [PMID 33961781]; FEZ1 (BioGRID/HPRD) [PMID 16484223]; FEZ2 (BioGRID) [PMID 16484223]; FGL1 (IntAct/BioGRID) [PMID 26186194, 28514442, 33961781]; KDM1A (IntAct/BioGRID) [PMID 23455924]; KNSTRN (BioGRID) [PMID 33961781]; KRT27 (IntAct/BioGRID) [PMID 32296183]; KRTAP10-3 (BioGRID) [PMID 25416956]; KRTAP10-7 (IntAct/BioGRID) [PMID 25416956]; KRTAP10-9 (IntAct/BioGRID) [PMID 25416956]; LURAP1 (BioGRID) [PMID 33961781]; MDFI (IntAct/BioGRID) [PMID 32296183]; MIS18A (IntAct/BioGRID) [PMID 32296183]; NOTCH2NLA (IntAct/BioGRID) [PMID 25416956]; OGT (BioGRID) [PMID 32994395]; RAI14 (BioGRID) [PMID 33961781]; TEDC1 (IntAct/BioGRID) [PMID 28514442, 33961781]; TUBE1 (IntAct/BioGRID) [PMID 28514442, 33961781].